# sensory peripheral neuropathy

Organism: Saccharomyces cerevisiae S288C
Source: Alliance of Genome Resources disease annotations
Evidence codes: IEA electronic annotation

A neuropathy that involves damage to sensory nerves of the peripheral nervous system.

Associated genes (3):
- CCT5 (chaperonin-containing T-complex subunit CCT5): implicated via orthology, IEA based on CCT5 (Dme)
- CCT7 (chaperonin-containing T-complex subunit CCT7): implicated via orthology, IEA based on CCT7 (Dme)
- HTS1 (histidine--tRNA ligase): implicated via orthology, IEA based on hars-1 (Cel)

Identifier: DOID:2491
Synonyms: sensory neuropathy
Parent terms: is a polyneuropathy; is a neuropathy
